# regulation of postsynaptic density assembly

Organism: Homo sapiens
Source: SynGO expert annotations, shown on human orthologs

Genes annotated directly (20):
- NRXN1 (neurexin 1): (Cultured neurons, Over-expression, Confocal) PMID 21410790
- PRICKLE2 (prickle planar cell polarity protein 2): (Cultured neurons, Non-neuronal tissue, Over-expression, Antibody, Genetic transformation, Super resolution, IP + WB/MSMS, Confocal) PMID 34613779; (Cultured neurons, Genetic transformation, Over-expression, Electron Microscopy) PMID 23711981
- PRICKLE1 (prickle planar cell polarity protein 1): (Cultured neurons, Genetic transformation, Antibody, Super resolution, Confocal) PMID 34613779
- CRIPT (CXXC repeat containing interactor of PDZ3 domain): (Cultured neurons, Over-expression, Confocal) PMID 10570482
- PTK2B (protein tyrosine kinase 2 beta): (Cultured neurons, Genetic transformation, Confocal) PMID 28555636
- NLGN1 (neuroligin 1): (Cultured neurons, Over-expression, Confocal, Whole-cell patch clamp) PMID 32324534
- LRRC4B (leucine rich repeat containing 4B): (Cultured neurons, RNAi / shRNA, Over-expression, Confocal, Whole-cell patch clamp) PMID 19252495
- PTPRD (protein tyrosine phosphatase receptor type D): (Cultured neurons, Non-neuronal tissue, Over-expression, Confocal, Protein-protein interaction) PMID 22357843; (Cultured neurons, Antagonist / agonist, Confocal) PMID 29024665
- LRRTM1 (leucine rich repeat transmembrane neuronal 1): (Cultured neurons, Over-expression, Wide-field fluorescence) PMID 19285470
- IL1RAP (interleukin 1 receptor accessory protein): (Cultured neurons, Genetic transformation, Over-expression, Confocal) PMID 22357843
- FGFR1 (fibroblast growth factor receptor 1): (Cultured neurons, Over-expression, Confocal, Whole-cell patch clamp) PMID 32324534
- PTPRS (protein tyrosine phosphatase receptor type S): (Intact tissue, Cultured neurons, Over-expression, Confocal) PMID 21262467; (Cultured neurons, Over-expression, Antagonist / agonist, Confocal) PMID 21262467
- LATS1 (large tumor suppressor kinase 1): (Cultured neurons, Genetic transformation, Over-expression, Antagonist / agonist, Confocal) PMID 29317530
- LRFN1 (leucine rich repeat and fibronectin type III domain containing 1): (Cultured neurons, RNAi / shRNA, Over-expression, Confocal, Whole-cell patch clamp) PMID 16630835
- CBLN1 (cerebellin 1 precursor): (Intact tissue, Cultured neurons, Genetic transformation, Over-expression, Electron Microscopy, Confocal) PMID 20395510
- GRID2 (glutamate ionotropic receptor delta type subunit 2): (Intact tissue, Cultured neurons, Genetic transformation, Electron Microscopy, Confocal) PMID 20395510
- CASKIN1 (CASK interacting protein 1): (Cultured neurons, Genetic transformation, Over-expression, Confocal) PMID 31727973
- LRFN4 (leucine rich repeat and fibronectin type III domain containing 4): (Cultured neurons, Non-neuronal tissue, Over-expression, Confocal) PMID 20410109
- SIPA1L1 (signal induced proliferation associated 1 like 1): (Cultured neurons, Non-neuronal tissue, Over-expression, Confocal) PMID 11502259
- LRRTM2 (leucine rich repeat transmembrane neuronal 2): (Cultured neurons, Non-neuronal tissue, Over-expression, Antibody, Wide-field fluorescence, Electrophysiology) PMID 19285470; (Cultured neurons, Over-expression, Wide-field fluorescence) PMID 19285470

Identifier: GO:0099151
Parent terms: under postsynaptic density assembly
